# diabetes insipidus

Organism: Caenorhabditis elegans
Source: Alliance of Genome Resources disease annotations
Evidence codes: IEA electronic annotation

A kidney disease that is characterized by polydipsia and polyuria with a dilute urine having a specific gravity less than 1.010, hypernatremia, and dehydration.

Associated genes (1):
- prps-1 (ribose-phosphate diphosphokinase): implicated via orthology, IEA based on PRS4 (Sce)

Further genes annotated to more specific terms (21):
abts-1 aqp-2 aqp-3 aqp-7 asic-1 asic-2 cisd-1 clh-3 deg-1 del-1 del-4 mec-10 mec-4 ntr-1 ntr-2 pgrn-1 rfp-1 sir-2.1 stim-1 unc-105 unc-8

Identifier: DOID:9409
Parent terms: is a pituitary gland disease; is a kidney disease
Child terms with annotated genes: Wolfram syndrome (1); nephrogenic diabetes insipidus (20)
